Organism: Mus musculus
Source: Alliance of Genome Resources curated wild-type expression
Aspect: anatomical structure

Genes expressed here (2):
- Eda (ectodysplasin-A): (TS22, RNA in situ) PMID:27590203
- Fgfr2 (fibroblast growth factor receptor 2): (TS24, RNA in situ) PMID:27590203; (TS22, RNA in situ) PMID:27590203

Structure: lateral nasal gland epithelium
Identifier: EMAPA:38107
Parent terms: is a nasal gland epithelium; part of lateral nasal gland
